Set: proprioception (GO:0019230)
Species: Drosophila melanogaster
Database: FlyEnrichr library GO Biological Process GeneRIF Predicted zscore
Set type: genes predicted for the term from their co-expression with genes already linked to it

Genes (106):
5-HT2B, AMPKalpha, AP-2alpha, Asx, Atx2, Axn, bab2, bchs, boss, brp, bs, Ca-alpha1D, cac, Cadps, Calx, CanA1, crb, csw, ct, Dab, DCTN1-p150, didum, DMAP1, dnr1, DopEcR,
Dscam2, dsx, EndoA, Fife, flfl, fred, Frq1, ftz-f1, Fur1, GEFmeso, GluClalpha, Gr2a, Gr33a, hiw, hppy, hth, Ilp1, Ir84a, Khc-73, lap, Lar, Letm1, LIMK1, mbl, Mhcl,
Mmp2, Mob2, mon2, na, NaCP60E, Nmdar1, nompC, oc, Or49a, Or83c, oxt, pan, pasha, Pi4KIIIalpha, Piezo, ps, Pvf3, pyd, qvr, ras, Rbp, Rdl, rg, RhoGAP100F, rk,
rtp, RyR, sca, Scr, sdt, sgg, Sh, shakB, shot, siz, sky, sli, slo, Sp1, spir, Spt5, Srrm1, ssx, su(Hw), syd, Syn, Syt1, Syx1A, tay, trbl,
trio, tutl, unc-13, unc79, unc80, Vav
